Compound: (2S)-1-(1H-INDOL-3-YL)-3-{[5-(3-METHYL-1H-INDAZOL-5-YL)PYRIDIN-3-YL]OXY}PROPAN-2-AMINE
Species: Homo sapiens
Database: DGIdb

Targets (12):
- AKT1 (AKT serine/threonine kinase 1): inhibitor; DTC, GuideToPharmacology
- AKT2 (AKT serine/threonine kinase 2): inhibitor; GuideToPharmacology
- AKT3 (AKT serine/threonine kinase 3): inhibitor; GuideToPharmacology
- ATXN2 (ataxin 2): DTC
- CDC42BPB (CDC42 binding protein kinase beta): inhibitor; GuideToPharmacology
- GMNN (geminin DNA replication inhibitor): DTC
- IDH1 (isocitrate dehydrogenase (NADP(+)) 1): DTC
- KDM4A (lysine demethylase 4A): DTC
- NFE2L2 (NFE2 like bZIP transcription factor 2): DTC
- PHKG1 (phosphorylase kinase catalytic subunit gamma 1): inhibitor; GuideToPharmacology
- PIK3CA (phosphatidylinositol-4,5-bisphosphate 3-kinase catalytic subunit alpha): JAX-CKB
- SMAD3 (SMAD family member 3): DTC
